Organism: Schizosaccharomyces pombe
Source: PomBase single-locus phenotype annotations

Genes whose perturbation gives this phenotype (1):
- cdc12 (cytokinetic formin Cdc12): cdc12delta503 (partial_amino_acid_deletion, Not assayed or wild type, microscopy) PMID:30709916

Phenotype: actin cables present in increased numbers during cytokinesis
A physical cellular phenotype observed in the vegetative growth phase of the life cycle in which cells contain more actin cables than normal during cytokinesis.
Identifier: FYPO:0006938
Synonyms: actin cables present in increased numbers during cytokinesis during vegetative growth; formin-nucleated actin cables present in increased numbers during cytokinesis; more actin cables present during cytokinesis
Parent terms: is a actin cables present in increased numbers
